# Developmental delay-microcephaly-short stature-ocular disorders-intellectual disability syndrome

Organism: Homo sapiens
Source: Orphanet rare diseases and associated genes

Associated genes (3):
- H4C3 (H4 clustered histone 3): disease-causing germline mutation(s), PMID:35202563
- H4C5 (H4 clustered histone 5): disease-causing germline mutation(s), PMID:35202563
- H4C9 (H4 clustered histone 9): disease-causing germline mutation(s), PMID:35202563

Identifier: ORPHA:717854
Parent terms: is a Syndrome with microcephaly as a major feature; is a Multiple congenital anomalies/dysmorphic syndrome-intellectual disability; is a Genetic multiple congenital anomalies/dysmorphic syndrome-intellectual disability
